# Tumor cells, Lung

Organism: Homo sapiens
Source: singleCellBase
Tissue: Lung

Markers, PMID 31935369 (1):
- EPCAM (epithelial cell adhesion molecule)

Markers, PMID 32549766 (3):
- MDK (midkine)
- SOX4 (SRY-box transcription factor 4)
- EPCAM (epithelial cell adhesion molecule)

Markers, PMID 32580738 (3):
CEACAM6, EPCAM, MKI67

Papers: Treatment-Induced Tumor Dormancy through YAP-Mediated Transcriptional Reprogramming of the Apoptotic Pathway | Ligand-receptor interaction atlas within and between tumor cells and T cells in lung adenocarcinoma | Single-cell transcriptome and antigen-immunoglobin analysis reveals the diversity of B cells in non-small cell lung cancer
